Organism: Homo sapiens
Source: MSigDB 2026.2.Hs, GO biological process

Members (8):
- HES1 (hes family bHLH transcription factor 1)
- HES5 (hes family bHLH transcription factor 5)
- LGR4 (leucine rich repeat containing G protein-coupled receptor 4)
- PAX2 (paired box 2)
- PAX8 (paired box 8)
- PKD1 (polycystin 1, transient receptor potential channel interacting)
- SOX8 (SRY-box transcription factor 8)
- SOX9 (SRY-box transcription factor 9)

Gene set: GOBP_METANEPHRIC_TUBULE_MORPHOGENESIS
metanephric tubule morphogenesis
Exact source: GO:0072173
